Organism: Homo sapiens
Source: Enrichr library Transcription Factor PPIs
Set type: proteins that physically interact with the named protein or belong to its complex

Genes (25):
CDK1 BRD2 MAPK14 SUZ12 LMO2 CDK2 RBL1 MORF4L2 SUMO2 TBP SIN3B UBC MAPK3 EED RARA RBPJ GSK3B ESR1 NR3C1 MORF4L1 HDAC2 RB1 H3C15 EZH2 VDR

Gene set: KDM5A
